microRNA set: death effector domain binding
Species: Homo sapiens
Database: miEAA, miRPathDB GO Molecular function mature

microRNAs (1):
- hsa-miR-34a-5p
